GO term: positive regulation of insulin-like growth factor receptor signaling pathway
Species: Drosophila melanogaster
Database: Gene Ontology annotations
Description: Any process that increases the frequency, rate or extent of insulin-like growth factor receptor signaling.
Identifier: GO:0043568
Synonyms: positive regulation of IGF receptor signaling pathway; positive regulation of IGF receptor signalling pathway; positive regulation of insulin-like growth factor receptor signalling pathway; up regulation of insulin-like growth factor receptor signaling pathway; up-regulation of insulin-like growth factor receptor signaling pathway; upregulation of insulin-like growth factor receptor signaling pathway
Parent terms: is a positive regulation of signal transduction; is a regulation of insulin-like growth factor receptor signaling pathway
Regulates: positively regulates insulin-like growth factor receptor signaling pathway
Aspect: biological process
Evidence codes: IMP mutant phenotype

Genes annotated directly (1):
- pHCl-2 (pH-sensitive chloride channel 2): involved in, IMP PMID:32269334
